# intracellular part

Organism: Homo sapiens
Source: Harmonizome dataset COMPARTMENTS Curated Protein Localization Evidence Scores
Set type: cellular component
Association: protein-cellular component associations by integrating evidence from manual literature curation
Measurement: association by literature curation

Any constituent part of the living contents of a cell; the matter contained within (but not including) the plasma membrane, usually taken to exclude large vacuoles and masses of secretory or ingested material. In eukaryotes it includes the nucleus and cytoplasm. (Gene Ontology, GO_0044424)

Genes (1638):
NSRP1, SPPL3, OPA1, FBL, ITGA8, CHST2, CHST5, CHST4, CHST6, BCL2A1, IGF2R, SLC36A1, ART1, CPEB4, CPEB3, CPEB2, ABAT, OPA3, AAAS, SIDT2, ABCE1, PRKAR2A, PRKAR2B, PHACTR3, VMP1,
NR1D2, TIMM44, RAD9A, ERGIC2, B3GAT3, B3GAT2, B3GAT1, CALM2, CALM3, SPG21, CALM1, GSDMA, GSDMC, DLGAP2, DLGAP5, C19orf12, FBXL14, OIP5, FBXL19, PTPN13, PTPN11, PTPN14, HLA-DQB1, HLA-DQB3, CHMP7,
HOXA13, HOXA11, HOXA10, TDG, JPT1, ENTPD6, LRRC26, MPDU1, GCNT1, GCNT2, LPCAT4, LPCAT2, LPCAT1, DLEC1, PDK3, PDK2, EBP, PDK4, LNPEP, SEC61A1, PECR, DDIT3, DDIT4, ATP5F1C, NPC1,
RAB3GAP2, RAB3GAP1, DAG1, ETHE1, SGSM3, KDM1A, BTG1, SRD5A3, GGA1, GGA3, GGA2, FHOD1, FHOD3, PSMB7, PSMB6, PSMB5, PSMB4, PSMB3, PSMB2, PSMB1, NPM2, NACC2, NACC1, BEX1, TMEM165,
FOXN1, FOXN2, TAP1, TAP2, MACROD2, MACROD1, SELENOF, KRR1, PIMREG, SYCE1, DUX4L6, SLC18A2, SLC18A1, DUX4L9, PHAX, SUGCT, RAB33B, SLC17A5, SLC17A3, ITCH, ZNF300, STS, HOXB13, PPP3CA, PPP3CB,
RPL12, SYT1, SYT4, FUBP3, FUBP1, SAP30, SYP, SMPD1, SMPD3, BRIP1, PATL2, ENO1, ENO3, ANKFY1, OBSCN, MCL1, SORBS1, SORBS2, FBXO10, FBXO11, FBXO17, BCLAF1, PLA2G6, PLA2G3, CCDC78,
H2BC26, FKBP1A, MAP10, VGF, MAP1S, CCP110, RPL18A, EPB41L1, EPB41L5, ACSS2, ACSS1, WNT2, WNT1, AGXT, WNT4, PCNA, ZBTB7B, PCNT, ILF3, ILF2, BOK, PPT1, NGLY1, LMX1B, OTULIN,
TGS1, ANKS1B, ADAM10, HAGH, G3BP1, NDEL1, PCSK9, PCSK2, PCSK1, PCSK6, PCSK7, SAMSN1, PAXIP1, DCAF1, CDC34, UNKL, CCNA2, DIAPH2, DYNC1I1, VPS28, DYNC1I2, SKA1, SKA3, SKA2, PPP1R13B,
PPP1R13L, ATP7A, ATP7B, MPHOSPH9, MPHOSPH8, MPHOSPH6, MGA, ADSS2, GAS2L1, GAS2L3, GAS2L2, JPT2, ZW10, NUP107, TNNT1, CDC42EP2, CDC42EP5, CDC42EP4, ABI2, ABI3, TESC, PITPNC1, AOC2, IL26, CLINT1,
AHRR, ADCY4, ADCY2, ADCY3, NUCKS1, XRCC3, XRCC2, XRCC5, XRCC4, XRCC6, ELAC2, MACROH2A2, ADCY10, KCNA5, OPTN, BHMT, FTL, MCCC1, ACACA, ACACB, BACC1, CYFIP2, LHPP, HES1, BCL9,
BCL6, BCL3, BCL2, CLMP, MTM1, SERPINB9, SERPINB8, CSNK1G1, SERPINB2, SERPINB5, SERPINB6, ELP6, ELP5, ELP4, ELP3, ELP2, SPRYD4, KLHDC3, ASXL1, ASXL2, SPATA13, SPATA18, CPLX2, HFE, GPR143,
CITED1, HIRA, RIN1, RIN3, WWOX, RIPK3, RIPK2, SRCIN1, MMS19, POU4F1, POU4F3, LINC01547, FBF1, RASA4, RASA1, RASA2, ACTN2, ACTN1, BEX3, ACTN4, EZR, AMER1, ABLIM1, ABLIM3, ABLIM2,
RAB6A, RAB6B, RAB6C, DAOA, GDI2, TFAP4, SPDL1, SPART, SPTA1, HGSNAT, CRYZL1, SERF2, NAT8, NAT2, NAT1, KYAT1, COX5A, COX5B, TMEM254, SLC35F6, SUPV3L1, TSPAN17, EAF1, EAF2, FOXF2,
SYNCRIP, TYR, PDXK, ALG2, ALG3, PDXP, RTN1, RDM1, INMT, FECH, ADAP1, ADAP2, KLHL12, KLHL13, KLHL14, SLN, PHYH, NOTCH4, MEAF6, NOTCH2, NOTCH3, ZNF655, RAPGEF5, RAPGEF1, RAPGEF2,
POC1A, POC1B, SNRPD3, SNRPD2, SNRPD1, IFT43, GLDC, PC, GPHRB, GPHRA, EHMT1, MARK4, MARK2, IGBP1, TPD52L2, TPD52L1, WDR12, WDR11, WDR19, USP9X, ZFP42, PLOD3, APEH, NKX6-2, KCTD13,
CRCP, H6PD, SLC25A31, SLC25A32, TUBA1C, TUBA1B, TUBA1A, POMT1, AIF1, AGPS, STOM, LGALS12, SSRP1, GPC1, MPHOSPH10, NSD2, NXF2B, ALDH3A2, ALDH3A1, EDC4, ANAPC1, ANAPC2, ANAPC5, ANAPC4, ANAPC7,
PSMD14, PSMD11, PSMD10, PSMD13, PSMD12, NMI, EXOSC10, MOBP, MYLK2, MOB4, EEF1A1, GCHFR, MNDA, CEP43, CALY, CALR, CHPF, DHX29, AGMO, RFFL, ZFHX3, RFC2, RAB27A, RAB27B, CYP2D6,
SPRR4, SPRR3, TRIM9, TRIM8, PFN2, TRIM2, TRIM5, TRIM4, TRIM7, TRIM6, PPA1, NUP62, SIPA1, SSX2IP, PPAN, DCXR, NFYC, NFYB, NFYA, SKIL, CYTH1, CYTH3, CYTH2, DPH3, SPAST,
THRB, THRA, TAF4B, TLE5, AEN, PPP6C, CEP128, EIF4EBP3, CEP120, YBEY, SH2D1A, PDHA2, PDHA1, ERCC6, MRPS17, CKMT2, CD247, FMR1, CALCOCO1, CALCOCO2, RGS5, RGS6, RGS2, CDK2AP1, MLYCD,
MRPS9, MRPS6, MRPS5, IFI35, IFI30, FAT1, LSM6, AKR7A3, H1-6, PLCD3, PLCD1, H1-3, H1-4, H1-1, H1-5, H1-2, GNMT, CKMT1A, CKMT1B, BCL2L14, BCL2L11, BCL2L13, BCL2L12, GTF2H3, GTF2H2,
GTF2H1, GTF2H4, ALDH1B1, SMARCC2, SMARCC1, BLOC1S6, BLOC1S1, NADK2, OCA2, YBX1, YBX3, STIP1, SDCCAG8, NCOA2, NCOA3, NCOA6, NCOA5, RIF1, STARD3NL, SREK1, ERO1A, CDIP1, GUCY1B2, AP1S1, ERF,
ERG, NSMCE3, NLGN4X, IDI1, IDI2, PGR, TRAIP, UBA52, DND1, BTG3, FANCG, FANCE, FANCC, FANCB, FANCA, HNRNPAB, FANCM, FANCL, CA5B, CA5A, HNRNPA3, HNRNPA1, HOXA7, HOXA6, HOXA5,
HOXA4, HOXA3, HOXA2, HOXA1, HOXA9, B9D2, HSPD1, CIAO3, FUT2, ATP10A, ATP10B, ATP10D, KRIT1, TRABD2A, SCRIB, TYMS, WWP2, WWP1, PRTN3, CTSH, CTSK, CTSL, CTSO, CTSA, CTSB,
CTSC, CTSD, CTSE, CTSF, CTSG, CTSZ, CTSS, AMMECR1, EMD, AFF4, AFF3, AFF2, WASHC5, UBA2, UBA1, PWP1, PHF20, RPAIN, PNO1, GNS, RPAP2, JARID2, INSM1, TMEM33, NT5C1A,
SDS, POGZ, PEX11G, LYN, ACOT11, IP6K3, IP6K2, NR5A1, NACA, GATAD1, PDGFC, TP63, MARS2, CRHBP, FERMT2, CRNKL1, TPTE2, USP6NL, USP10, USP11, USP16, USP14, USP15, USP18, USP19,
UBAC2, SUPT5H, FXR2, CHCHD3, RPL7A, CHCHD6, CHCHD4, OVCA2, ZNF513, HNMT, TMTC2, TSPYL2, VWF, B4GALNT1, NDE1, NUDC, GSTA4, GSTA1, GSTA2, GSTA3, DYNLT3, STRAP, UBL4A, KIFC3, DMRT1,
PLPBP, AGAP2, BASP1, YWHAQ, YWHAB, YWHAG, FCRLA, FCRLB, CHST12, ROCK2, WNK3, PLD6, PLD1, RRP1, SCO1, RRP8, ACSBG2, SCNN1A, TSLIG3B, ZNF750, SMIM14, HACE1, DBR1, PPIE, PPID,
PPIC, PPIB, PPIA, FGF1, CAMSAP1, DCPS, PTHLH, DCP2, ATF6B, PDE7A, TDP2, PIR, AMT, RBM27, RBM25, RBM22, EPHA5, EPHA3, ARL1, ARL3, ARL2, ARL6, RRM2, RRM1, ZC3H12D,
TH, TF, MLXIPL, TXNL1, CYP3A5, SRSF11, SRSF10, ZFYVE21, SULT1E1, TPCN1, BBOX1, ARL13B, TICRR, RIPPLY3, SLC4A1, DCTN2, DCTN3, DCTN1, DCTN6, DCTN4, DCTN5, RPS4Y1, KNTC1, PLCL2, MOB1B,
TRAK1, ITGB1, ITGB3, AICDA, RAN, ALDH5A1, TEFM, RNASEH2A, RNASEH2C, RNASEH2B, MAOB, MAOA, NEIL1, NEIL3, HNRNPR, AHI1, SNCAIP, C1QBP, HNRNPL, RCE1, UVSSA, ABCB7, ABCB6, ABCB9, GOLGB1,
PMAIP1, SNRNP200, GADD45A, GADD45B, GADD45G, MAML2, MAML3, MAML1, HERC1, HERC3, HERC2, MKNK2, MKNK1, LRP2, LRP6, HLA-DOA, HLA-DOB, STIM1, STIM2, ANTXR2, TBCCD1, MAP6, MAP7, MAP4, TEAD3,
TEAD2, TEAD1, CAMLG, TEAD4, PTPN22, PTPN23, PLEKHF2, CHIT1, DAAM1, YY1AP1, MAPT, HLA-DQA1, HK2, HK1, MSRA, SUPT4H1, TBX1, EED, MAPKAPK5, MAPKAPK2, PDHX, PDHB, SAMD8, SAMD9, FAM111A,
SGF29, DROSHA, TTC21B, XBP1, FSHB, PEF1, AP5Z1, ARFRP1, KDM2B, PSMG1, TSLIG2, FOXM1, GDAP2, GDAP1, FAHD1, ILDR1, CDCA2, CDCA7, CDCA8, RSF1, SPRED2, RELA, HDGF, KLK5, KLK6,
KLK7, KLK8, TRIM6-TRIM34, COPS8, COPS2, COPS3, COPS6, COPS4, COPS5, FDFT1, CYP27A1, DDRGK1, NOAZFP, TEX10, CYP24A1, ZNF33A, PATL1, MAD2L2, MAD2L1, GALNS, DYNLL1, DYNLL2, PRDM5, GPS1, GPS2,
GLO1, TTC17, TTC19, RICTOR, EGR2, EGR1, INF2, ZEB1, OBSL1, KIF16B, CATIP, SFRP1, SFRP4, WAPL, CEMIP, LACRT, AADAC, COL6A1, WBP4, KLK13, KLK11, MORF4, PCM1, MAD2L1P1, LRRK2,
TGFB1I1, MRPL11, MRPL12, MRPL13, MRPL18, MRPL19, KDSR, SNCB, RNF126, RTRAF, NBN, NFKB1, NFKB2, RAB40AL, SIAH1, SIAH2, PHLPP1, P2RX4, RMDN3, CALB1, DENND1A, DIS3, BAP1, SHARPIN, TUT4,
PTGR1, MTUS1, CEP112, ADARB2, BPNT2, ADARB1, CHKA, CHKB, DST, DSP, HOPX, CAPZA1, TRPC4AP, CCDC77, RGCC, NFATC2, RPL37A, AP2B1, GFER, CYP26B1, ALKBH8, VPS53, ALKBH7, ALKBH3, ALKBH1,
THAP1, SNW1, NRIP1, VTI1A, VTI1B, CHERP, RBAK, TEKT1, TEKT2, FOS, KIAA0753, SAFB2, SEC14L2, UPF1, UPF2, IL1A, KRT6C, COMT, IL15, PINX1, VPS26C, AEBP2, LTA4H, ZDHHC21, ISL1,
AKR1B1, DNTT, ZNF148, MAGOH, SOD2, SOD1, TYSND1, INO80, NUP153, NUP155, MAPK3, MAPK1, BCOR, CREB3L2, SERPINA2, SERPINA3, SERPINA5, FOXRED2, CTC1, ANP32E, ANP32B, ANP32A, ALMS1, CTCF, RASGRP2,
RASGRP1, RASGRP4, HSCB, HCK, ZNF425, ZNF423, NEDD9, NEDD1, P2RY11, SFR1, RUBCN, DDHD2, RBMY1J, DAB2, RAB5A, RAB5C, RAB5B, RAB29, CSRNP2, COX6C, BUB1, BUB3, NUPR1, ADSS1, NASP,
OGT, TMEM138, FOXE1, FOXE3, SLC35H1, SLC35C1, CRHR1, CDYL, TCP10L, TECPR1, CDY1, COQ4, FCHO2, SKI, GEM, RIC8B, DENND2A, PHF8, PHF6, PHF2, PHF1, RPS26, RPS27, RPS24, RPS25,
RPS23, RPS20, RPS21, RPS28, RPS29, ATRX, CHMP1A, PREP, MIEN1, TMBIM4, TMBIM1, NOSIP, ENTPD4, ENTPD2, SNAPC3, SNAPC2, SNAPC1, SNAPC5, SNAPC4, ODF2, STAMBP, CNTLN, TMSB4X, VHL, CDKN3,
UBE2G2, CIAO2B, CEBPZ, SGPL1, APBB1, APBB3, WDR6, WDR5, WDR4, DIAPH1, COX6A1, COX6A2, POU2AF1, XRRA1, SNX33, CHRAC1, TRIM55, TRIM54, RNASET2, CCNDBP1, NUS1, ATP6V1E1, HSD17B8, PRMT2, HSD17B1,
HSD17B4, ALDH3B1, ZNF219, PARD3, PSKH1, CEP192, TNFRSF25, HTATIP2, SLC29A3, SARM1, RFC5, RFC4, RFC1, CBX8, CBX7, CBX6, CBX5, CBX4, CBX3, CBX2, CBX1, ACADSB, SHOC2, ERCC8, ERCC1,
ERCC2, ERCC3, ERCC4, ERCC5, MRPS16, MRPS15, MRPS14, MRPS12, MRPS10, PFKM, PFKL, PRIMPOL, SNURF, THOP1, CLEC4M, SSR1, SSR2, SSR3, SSR4, CASP8AP2, USB1, POU6F1, B9D1, HM13, PGK1,
OXA1L, SLC12A4, DPM3, DPM2, DPM1, CHURC1, NIPBL, CKAP2, CKAP4, CKAP5, BCL2L1, ITSN2, TDP1, FAM193B, MEFV, PCMT1, SLAIN2, CPA3, OS9, ARG2, ABL1, ABL2, TMED7, TMED5, TMED3,
TMED2, TMED1, BAIAP2L1, HNRNPU, TMED9, HNRNPK, HNRNPM, HNRNPC, HNRNPD, HNRNPF, TADA1, TADA3, SRP54, KDM8, SRA1, SPATA2, H4C3, H4C2, H4C1, H4C6, H4C5, H4C4, H4C12, H4C11, H4C9,
H4C8, H4C13, PTRH2, HIPK2, GTF3C1, MFSD12, GTF3C5, GTF3C4, GAR1, ATAD1, TCIRG1, FRAT1, MTIF2, FAM20B, AGGF1, EEA1, FXN, AHCTF1, ARL2BP, CHM, RINT1, SH3BGRL, PINK1, CAMTA2, CAMTA1,
RPS6KB1, TRADD, RPS6KB2, ISY1, XAB2, ST6GAL1, ERO1B, SULT2A1, DCAF7, DCAF6, DCAF5, DCAF4, DCAF8, POLR3F, POLR3G, POLR3D, POLR3E, POLR3B, POLR3C, POLR3A, POLR3H, HOXD8, HOXD9, HOXD4, HOXD1,
HOXD3, MTPAP, FBP2, FOXJ2, LARGE1, CDK11A, SCRN1, TNP2, TNP1, RBCK1, HMGCS1, HMGCS2, CALHM1, HPN, FBP1, DELE1, DVL2, URI1, EEF1G, RPL8, RPL9, RPL6, RPL4, RPL5, RPL3,
FEN1, SCX, ERMAP, TROAP, ITM2C, KLHL42, PAXBP1, RPL7, APAF1, BRWD1, PRM1, PRM2, HOOK2, HOOK3, HOOK1, MIEF1, MIEF2, BPIFB3, CAMK2D, CAMK2G, CAMK2B, WDR41, WDR44, WDR48, JAK2,
NMRAL1, PRKDC, ACO1, TMEM67, MCAT, EMX1, PRKD1, PRKD2, PHETA2, PHETA1, ITM2B, KLHL41, KLF6, KLF4, KLF1, KLF9, TWNK, REST, POU1F1, PHF21A, VPS25, MAP3K10, ZNF540, RARA, RARB,
JAKMIP1, NMT2, PTGES3, PTGES2, SYF2, CCAR2, MRPS18A, MRPS18B, MRPS18C, MTREX, VPS52, DNAJC13, DNAJC10, EPRS1, DNAJC19, EDF1, SCML2, NRM, NRL, NUP214, TPGS1, KIAA0319L, EVX1, EVX2, ECH1,
HARS1, RAB22A, SALL4, SALL1, CYP1A1, CYP1A2, FIS1, ZMIZ2, CYP2A6, PCP4, DHX16, DHX15, LEPROT, DGCR8, RHOT1, RHOT2, DCLK2, NOX5, GET4, GCH1, CNKSR1, CNKSR2, TBC1D17, TBC1D14, HSPA1B,
HSPA1A, ELP1, ZBED4, CACTIN, DKC1, PTGIS, CLTCL1, HSPA13, HSPA14, MXI1, PDE2A, SCFD1, GCOM1, MEN1, OTUD7B, TTI1, AHR, STK38L, PKHD1L1, TADA2A, KIF7, AP3M1, CNOT12, LAPTM4A, DHFR2,
ESYT1, ESYT2, ESYT3, CXCR2, CXCR4, MPLKIP, HHATL, GPBP1, CEP250, UHRF1, MTHFD2, DSCC1, RB1, MAT2B, KNL1, PXMP4, CYP2C18, NUDT16, FHIP1B, FAM50A, AQP7, AQP4, AQP3, AQP9, MPV17L,
GUCY1B1, ACTC1, DSN1, RACK1, SPANXC, FHL2, FHL1, PAWR, RAD51D, RAD51C, RAD51B, GATAD2A, ARL4A, DNA2, SPOP, TP53BP1, TP53BP2, DARS1, GLRX2, S100A11, S100A13, S100A12, S100A14, S100A16, GRK4,
GRK5, KLHL7, KLHL4, KLHL5, KLHL2, KLHL3, KLHL1, KLHL8, KLHL9, SERPINB10, SERPINB13, SERPINB12, BSCL2, GSTT2B, SYNE1, SYNE2, SYNE3, CAMKMT, OTC, AVL9, UBQLN2, UBQLN1, UBQLN4, DAPK3, DAPK2,
DAPK1, ULK2, ULK3, ULK1, ZFPL1, UBL5, WHR1, STK11, GRB14, HSD17B11, BMAL1, ARNT2, ZNRF1, ZNRF2, MYBBP1A, FLNA, TESPA1, SAP30BP, PSMD8, PSMD4, PSMD7, PSMD6, PSMD1, PSMD3, PSMD2,
NACA3P, RPGRIP1L, COPS7B, COPS7A, NAF1, KDM7A, CERKL, CEP350, TUBB, HDAC1, HDAC3, HDAC2, HDAC5, HDAC4, HDAC7, HDAC6, HDAC9, HDAC8, CDT1, POLD4, CSTA, CMC2, CEBPB, CEBPG, CEBPE,
MAP3K11, CRNN, CTNNA1, CTNNA2, ATP2C1, TFB2M, MAN1A1, MAN1A2, HDAC11, HDAC10, IKBKG, SYNM, ZBP1, MGME1, ACSF3, RARG, RBFOX1, RSL1D1, POLE3, SYN3, DDX60, NLRC5, NLRC3, RAP1GAP, MALT1,
DNAH17, NMT1, PTTG1IP, UBE2L3, PREX1, STT3B, STT3A, TUBA8, RGS17, RGS14, ODF2L, ESRP1, HIF3A, MZT2A, MZT2B, PMM2, PMM1, ZNF703, ZC3H14, DHX8, DHX9, NUP98, XPC, NUP93, GTSE1,
NSL1, MYO3B, DENND4B, SWAP70, PHLDA1, TRERF1, LRPAP1, SMAD5, SMAD6, SMAD7, SMAD1, SMAD2, SMAD3, PLRG1, FYCO1, TCEA2, TCEA1, LEO1, MGRN1, RBMXL1, RHEBL1, CNTF, PNP, PNN, MR1,
SHOX2, CHFR, RFX5, APP, RFX1, APC, IGFBP3, CYP2R1, CYP8B1, TXNIP, MECOM, CLIC4, CLIC5, CLIC2, CLIC3, CLIC1, PUM3, CTCFL, CDC5L, SBDS, AP2A1, CLC, NSUN2, NSUN4, PAGR1,
BRD8, BRD4, BRD7, BRD1, DMD, SEH1L, GAB2, VIL1, PCTP, MPIG6B, ATAT1, AKIRIN2, AKIRIN1, ASAP2, OCRL, HILPDA, WASHC4, CALCRL, ANKLE2, CSNK1G3, SRRM1, SRRM2, ARHGAP21, ARHGAP24, RSAD2,
GALK1, DYNC1LI1, DYNC1LI2, ABCG1, ABCG2, PLSCR1, SLA2, PKD2, ZNF138, PRKACA, PRKACB, ZBTB35, ZNF134
